Organism: Homo sapiens
Source: DisGeNET, curated associations
Class: Congenital Abnormality

Associated genes (17):
- TCF12 (transcription factor 12): score 0.60; CTD, ORPHANET; 1 papers
- TWIST1 (twist family bHLH transcription factor 1): score 0.60; CTD, ORPHANET; 2 papers
- ZIC1 (Zic family zinc finger 1): score 0.60; CTD, ORPHANET; 1 papers
- FGFR3 (fibroblast growth factor receptor 3): score 0.41; ORPHANET; 1 papers
- EFNB1 (ephrin B1): score 0.40; CTD; 1 papers
- ERF (ETS2 repressor factor): score 0.40; CTD; 1 papers
- FGFR1 (fibroblast growth factor receptor 1): score 0.40; CTD; 0 papers
- FGFR2 (fibroblast growth factor receptor 2): score 0.40; CTD; 3 papers
- ALX4 (ALX homeobox 4): score 0.40; CTD; 0 papers
- BMP2 (bone morphogenetic protein 2): score 0.30; CTD; 1 papers
- EZH2 (enhancer of zeste 2 polycomb repressive complex 2 subunit): score 0.30; CTD; 1 papers
- SMAD6 (SMAD family member 6): score 0.30; CTD; 0 papers
- NELL1 (neural EGFL like 1): score 0.30; CTD; 1 papers
- BBS9 (Bardet-Biedl syndrome 9): score 0.30; CTD; 1 papers
- IFT122 (intraflagellar transport 122): score 0.30; CTD; 1 papers
- WDR35 (WD repeat domain 35): score 0.30; CTD; 1 papers
- FREM1 (FRAS1 related extracellular matrix 1): score 0.30; CTD; 0 papers

Disease: Brachycephaly
UMLS: C0221356
